microRNA set: Recycling of eIF2:GDP
Species: Homo sapiens
Database: miEAA, miRPathDB Reactome mature

microRNAs (1):
- hsa-miR-4777-3p
